gastro-esophageal junction
Mus musculus, Alliance of Genome Resources curated wild-type expression

Identifier: EMAPA:18267
Parent terms: part of foregut
Child terms with annotated genes: gastro-esophageal junction mesenchyme (1); gastro-esophageal junction epithelium (1); gastro-esophageal junction mucosa (1)
Aspect: anatomical structure

Genes expressed here (3):
- Atp1b1 (ATPase, Na+/K+ transporting, beta 1 polypeptide): (TS23, RNA in situ) PMID:21267068
- Runx1 (runt related transcription factor 1): (TS20, RNA in situ) PMID:7647375; (TS22, RNA in situ) PMID:7647375
- Wnt11 (WNT family member 11): (TS22, RNA in situ) PMID:11429295

Further genes annotated to more specific terms (1):
- Sfi1 (Sfi1 homolog, spindle assembly associated (yeast))
